Organism: Homo sapiens
Source: Enrichr library PFOCR Pathways 2023
Set type: genes read from a pathway figure of a published paper
Resource: https://pfocr.wikipathways.org/

Genes (11):
EGF, EGFR, IL22, IL22B, IL6, JAK1, JAK2, JAK3, RAC1, STAT3, TYK2

Gene set: PMC7552066 F6
Study: PMC7552066
